ribonuclease P RNA binding
Candida albicans SC5314, Gene Ontology annotations

Binding to RNA subunit of ribonuclease P.

Identifier: GO:0033204
Synonyms: RNase P RNA binding
Parent terms: is a RNA binding
Aspect: molecular function
Evidence codes: IBA biological aspect of ancestor; IEA electronic annotation

Genes annotated directly (2):
- CAALFM_C302840WA (RNA-binding protein): enables, IEA
- POP4 (RNase P/RNase MRP complex subunit): enables, IEA; IBA
